Compound: FATOSTATIN
Species: Homo sapiens
Database: Probes & Drugs

Targets (6):
- ALDH1A1 (aldehyde dehydrogenase 1 family member A1): biochemical pActivity 4.55
- TIMM10 (translocase of inner mitochondrial membrane 10): biochemical pActivity 4.3
- SREBF2 (sterol regulatory element binding transcription factor 2): cellular pActivity 5.12
- RORC (RAR related orphan receptor C): biochemical pActivity 4.45
- MAPT (microtubule associated protein tau): biochemical pActivity 5.3
- ATM (ATM serine/threonine kinase): biochemical pActivity 4.6
